spondyloepiphyseal dysplasia, sensorineural hearing loss, impaired intellectual development, and leber congenital amaurosis
Homo sapiens, GenCC gene-disease validity submissions

Identifier: MONDO:0031007

Genes (1):
- NMNAT1 (nicotinamide nucleotide adenylyltransferase 1): limited (autosomal recessive, Labcorp Genetics (formerly Invitae)) PMID:32533184 PMID:33668384
